AT1G19000
Arabidopsis thaliana, AGRIS AtRegNet

Confirmed direct targets, PMID 25533953 (1):
- CYP98A3 (cytochrome P450, family 98, subfamily A, polypeptide 3)
